microRNA set: C9orf5
Species: Homo sapiens
Database: miEAA, NPInter mature

microRNAs (1):
- hsa-miR-374a-3p
